Organism: Drosophila melanogaster
Source: Gene Ontology annotations
Aspect: molecular function
Evidence codes: IDA direct assay

Shown not to apply (3):
- Efr (ER GDP-fucose transporter): enables, IDA PMID:19948734
- frc (fringe connection): enables, IDA PMID:11533660; IDA PMID:11533661
- nac (neuronally altered carbohydrate): enables, IDA PMID:16344471

GO term: GDP-mannose transmembrane transporter activity
Enables the transfer of a GDP-mannose from one side of a membrane to the other. GDP-mannose is a substance composed of mannose in glycosidic linkage with guanosine diphosphate.
Identifier: GO:0005458
Parent terms: is a purine nucleotide-sugar transmembrane transporter activity
